inositol-1,4,5-trisphosphate 3-kinase activity
Macaca mulatta, Gene Ontology annotations

Catalysis of the reaction: 1D-myo-inositol 1,4,5-trisphosphate + ATP = 1D-myo-inositol 1,3,4,5-tetrakisphosphate + ADP + H+.

Identifier: GO:0008440
Parent terms: is a inositol trisphosphate kinase activity
Aspect: molecular function
Evidence codes: IBA biological aspect of ancestor; IEA electronic annotation

Genes annotated directly (4):
- ITPKB (inositol-trisphosphate 3-kinase B): enables, IEA
- ITPKA (inositol-trisphosphate 3-kinase A): enables, IEA
- IPMK (inositol polyphosphate multikinase): enables, IBA; IEA
- ITPKC (inositol-trisphosphate 3-kinase C): enables, IEA
